# GO0097084 vascular smooth muscle cell development

Organism: Homo sapiens
Source: miEAA, miRWalk GO mature

microRNAs (13):
- hsa-miR-148b-3p
- hsa-let-7b-5p
- hsa-miR-23a-3p
- hsa-miR-26a-5p
- hsa-miR-524-5p
- hsa-miR-125b-5p
- hsa-miR-128-3p
- hsa-miR-92a-3p
- hsa-miR-26b-5p
- hsa-miR-199b-5p
- hsa-miR-181a-5p
- hsa-miR-222-3p
- hsa-miR-296-3p
